# amine transmembrane transporter activity

Organism: Caenorhabditis elegans
Source: Gene Ontology annotations
Aspect: molecular function
Evidence codes: IMP mutant phenotype

Enables the transfer of amines, including polyamines, from one side of a membrane to the other. Amines are organic compounds that are weakly basic in character and contain an amino (-NH2) or substituted amino group.

Genes annotated directly (1):
- dat-1 (Sodium-dependent dopamine transporter): enables, IMP PMID:11867711

Identifier: GO:0005275
Synonyms: amine/polyamine transmembrane transporter activity; amino acid-polyamine transmembrane transporter activity
Parent terms: is a transmembrane transporter activity
